HTR3C IDG ionchannel ARCHS4 coexpression
Homo sapiens, Enrichr library ARCHS4 IDG Coexp

Set type: genes whose expression correlates most with the named gene across public RNA-seq samples
Resource: http://amp.pharm.mssm.edu/archs4

Genes (299):
AAMP, ABCB9, AC008810.1, AC011380.8, AC066615.1, AC073551.1, AC092580.1, AC109829.2, AC110299.5, AC145212.2, ACSS1, ADAMTS17, ADGRF5P1, ADRB3, AKAP4, AL023875.1, AL135745.1, AL137860.1, AMY1B, ANKRD35, ANXA2P1, ARAP2, ARHGAP42P4, ARRDC5, ATP5PBP5,
ATP5PBP6, ATXN7L1, B4GALT4, B4GALT6, B9D2, BNIP3P28, BPIFA3, BRD3OS, C16orf78, C19orf67, C1orf146, C1orf56, C2orf78, C8orf74, CABS1, CARD17P, CBX3P5, CBY2, CCDC162P, CD74, CDC16, CDPF1, CDY4P, CH17-39B16.1, CH507-236L23.2,
CH507-338C24.2, CHODL, CLEC20A, CLK2, CLN6, CMTM7, CMTM8, CNOT6L, CPA5, CST13P, CTD-2012J19.2, CTD-2521M24.13, CYSRT1, DACT1, DAOA, DCP1B, DRG2, DTNBP1, DUSP21, EDRF1, EIF3H, ELK4, EMC8, ERG, FAM43B,
FBXW4P1, FDPSP7, FDPSP8, FGF16, FMO6P, GAB4, GAPDHP29, GBP4, GS1-124K5.10, GS1-184P14.2, GSAP, GUCY2F, GZMOP, H2BC1, HACL1, HENMT1, HMGN2P21, HMGN2P27, HMGN2P6, HMGN2P7, HNRNPA1P12, HNRNPA1P37, HSFY2, IDSP1, IFI16,
IFITM9P, IFNLR1, IGHV5-78, IGHVII-28-2, IGKV3OR2-268, IGLV3-13, IRF9, ITPRID1, JAK1, JRKL, KCMF1, KDM4C, KIAA1614, KLKP1, KRT18P40, LAPTM5, LCK, LCN6, LGALS8, LRIG1, LRRC37A6P, LRRFIP1, LRTM3, LUZP6, MCTP2,
MIOS, MORC1, MPP4, MPV17L2, MRGPRX3, MRPL37P1, MRPL49, MRPL53P1, MT1P3, MTIF2, MTPN, NANOGNB, NANOGP1, NAXD, NCBP3, NEIL1, NPM1P25, NR0B1, OGA, OR1R1, OR7A5, OR7E66P, OR8S1, PAG1, PGAM1P7,
PHETA2, PIGY, PIWIL4, PLGLB1, PNPLA7, POFUT1, PPIAP33, PPIP5K2, PPP1R14BP3, PPP1R21, PPP1R2C, PPP4R3B, PRAMEF14, PRAMEF20, PRAMEF8, PRKCE, PRKG2, PRMT6, PRR5-ARHGAP8, PRSS36, PRSS58, PTAR1, RAD21L1, RAG1, RAG2,
RANBP9, RASA2, RGPD3, RIPK3, RNASE11, RNF7P1, RP1-130L23.1, RP1-179P9.3, RP1-232L24.2, RP11-129B9.2, RP11-152F13.13, RP11-165N19.2, RP11-183G22.1, RP11-18M17.1, RP11-247I13.3, RP11-266L9.3, RP11-294C11.11, RP11-308D16.2, RP11-318K12.3, RP11-330L19.1, RP11-339B21.8, RP11-344P13.3, RP11-397E7.4, RP11-3K16.1, RP11-407P2.1,
RP11-428G5.7, RP11-435F17.1, RP11-448N11.2, RP11-452G18.2, RP11-471B18.1, RP11-490D19.8, RP11-490G8.1, RP11-509M23.1, RP11-527L4.9, RP11-55J15.2, RP11-599B13.6, RP11-618P13.1, RP11-707G14.8, RP11-723O4.3, RP11-760D2.13, RP11-797J4.1, RP13-254B10.1, RP3-336K20__B.2, RP3-468K18.7, RP6-218J18.2, RP9, RPL15P4, RPL32P29, RPL3P11, RPL5P25,
RPS7P12, RPUSD2, RUBCNL, SCARA5, SCFD2, SEPTIN4, SETP21, SHCBP1, SIT1, SLC25A36, SLC2A5, SLC9A3P3, SLFN13, SMG1P5, SMYD2, SNRPCP13, SNRPCP2, SNX29, SPATA31C1, SPATA31C2, SPATA31D1, SPATA31D3, SPOP, SSX3, SSX6P,
ST13P3, STAG3, STX16-NPEPL1, SUCLA2, SUCLG2P2, TAGLN2P1, TBC1D3B, TBC1D3D, TBC1D3F, TBC1D3P1, TEKT4P2, TEX55, THOC6, TIMD4, TIPIN, TLE1P1, TMC3, TMEM167B, TMEM179B, TMEM182, TMEM268, TOP2B, TOX4P1, TPRKBP2, TRAV10,
TRBJ2-5, TRBJ2-6, TRBV18, TRIM21, TRIM42, TRIM49, TTYH2, UBL4A, UIMC1, USP17L23, USP3, UXS1, VPREB3, WBP11P1, WDR1, WDR88, ZAN, ZFAND6P1, ZNF189, ZNF418, ZNF45, ZNF671, ZPBP2, ZRANB2
